Vortioxetine hydrobromide
Homo sapiens, DSigDB

Evidence: approved drug, PubChem bioassay activity

Targets (3):
- HTR3A (5-hydroxytryptamine receptor 3A)
- SLC6A4 (solute carrier family 6 member 4)
- HTR1A (5-hydroxytryptamine receptor 1A)
